GO term: positive regulation of triglyceride biosynthetic process
Species: Aspergillus nidulans FGSC A4
Database: Gene Ontology annotations
Description: Any process that increases the rate, frequency, or extent of triglyceride biosynthesis. Triglyceride biosynthesis is the collection of chemical reactions and pathways resulting in the formation of triglyceride, any triester of glycerol.
Identifier: GO:0010867
Synonyms: positive regulation of triacylglycerol biosynthetic process
Parent terms: is a regulation of triglyceride biosynthetic process; is a positive regulation of lipid biosynthetic process; is a positive regulation of triglyceride metabolic process
Regulates: positively regulates triglyceride biosynthetic process
Aspect: biological process
Evidence codes: IEA electronic annotation

Genes annotated directly (1):
- esa1: involved in, IEA
